# 18701459-Table1

Organism: Homo sapiens
Source: Harmonizome dataset GeneSigDB Published Gene Signatures
Set type: PubMedID
Association: gene-PubMedID associations by PubMedID of publication reporting gene signature
Measurement: association by data aggregation

Genes (16):
ASB13, ASB2, BCL11B, EGR2, FOXP1, FOXP3, GFI1, ID3, KLF2, KLF3, KLF7, MTA3, MYBL2, SAP30, TLE5, TOX

Study: PMID:18701459
Link: http://genesigdb.org/genesigdb/signaturedetail.jsp?signatureId=18701459-Table1
